Organism: Mus musculus
Source: Alliance of Genome Resources curated wild-type expression
Aspect: anatomical structure

Genes expressed here (3):
- Pecam1 (platelet/endothelial cell adhesion molecule 1): (TS22, immunohistochemistry) PMID:24361262; (TS22, immunohistochemistry) PMID:20713964
- Prox1 (prospero homeobox 1): (TS22, immunohistochemistry) PMID:32182215
- Adgrf5 (adhesion G protein-coupled receptor F5): (TS22, RNA in situ) PMID:35628521

Further genes annotated to more specific terms (2):
- Foxo1 (forkhead box O1)
- Lyve1 (lymphatic vessel endothelial hyaluronan receptor 1)

Structure: jugular vein
Identifier: EMAPA:18638
Parent terms: is a vein
Child terms with annotated genes: internal jugular vein (1); external jugular vein (2)
